tooth agenesis, selective, 1
Homo sapiens, GenCC gene-disease validity submissions

Identifier: MONDO:0007129

Genes (1):
- MSX1 (msh homeobox 1): definitive (autosomal dominant, ClinGen) PMID:7914451 PMID:8696335; strong (autosomal dominant, Labcorp Genetics (formerly Invitae)) PMID:8696335 PMID:9742121; strong (autosomal dominant, PanelApp Australia) PMID:32192766 PMID:33419968
